spermatogenic failure
Rattus norvegicus, Rat Genome Database disease ontology annotations

A male infertility characterized by disruption of the process of sperm development from diploid cells into mature haploid spermatozoa.

Identifier: DOID:0111910
Synonyms: SPGF
Parent terms: is a male infertility
Child terms with annotated genes: X-linked spermatogenic failure 9 (1); spermatogenic failure 2 (1); spermatogenic failure 18 (3); spermatogenic failure 20 (1); spermatogenic failure 3 (35); spermatogenic failure 8 (1); spermatogenic failure 19 (1); spermatogenic failure 12 (1); spermatogenic failure 15 (1); spermatogenic failure 7 (3); spermatogenic failure 17 (1); spermatogenic failure 4 (3); spermatogenic failure 22 (1); spermatogenic failure 10 (1); spermatogenic failure 14 (1); spermatogenic failure 11 (1); spermatogenic failure 23 (1); spermatogenic failure 13 (1); spermatogenic failure 5 (9); X-linked spermatogenic failure 2 (1); Y-linked spermatogenic failure 2 (5); spermatogenic failure 1 (3); spermatogenic failure 68 (1); spermatogenic failure 69 (1); spermatogenic failure 70 (1); spermatogenic failure 71 (1); spermatogenic failure 72 (1); spermatogenic failure 73 (1); spermatogenic failure 74 (1); spermatogenic failure 75 (1); spermatogenic failure 76 (1); spermatogenic failure 77 (1); spermatogenic failure 78 (1); spermatogenic failure 79 (1); spermatogenic failure 80 (1); spermatogenic failure 81 (1); spermatogenic failure 82 (1); spermatogenic failure 83 (1); spermatogenic failure 84 (1); spermatogenic failure 86 (1); spermatogenic failure 87 (1); spermatogenic failure 88 (3); spermatogenic failure 89 (1); spermatogenic failure 90 (1); spermatogenic failure 91 (1); spermatogenic failure 92 (1); spermatogenic failure 93 (1); spermatogenic failure 94 (1); spermatogenic failure 95 (1); X-linked spermatogenic failure 5 (1); X-linked spermatogenic failure 6 (1); X-linked spermatogenic failure 7 (1); X-linked spermatogenic failure 8 (1); spermatogenic failure 96 (1); spermatogenic failure 97 (1); spermatogenic failure 98 (1); spermatogenic failure 99 (1); spermatogenic failure 100 (1); spermatogenic failure 101 (1); spermatogenic failure 102 (1)
Evidence codes: ISO sequence orthology; ISS sequence or structural similarity

Genes annotated directly (5):
- Dnah6 (dynein, axonemal, heavy chain 6): ISO from ClinVar PMID:25741868
- Ccdc34 (coiled-coil domain containing 34): ISS from MouseDO
- Redic1 (regulator of DNA class I crossover intermediates 1): ISO from ClinVar
- Dynlt2b (dynein light chain Tctex-type 2B): ISS from MouseDO
- Nlrp14 (NLR family, pyrin domain containing 14): ISO from ClinVar PMID:16931801

Further genes annotated to more specific terms (180):
Prokr2, Strc, Rbm5, Cfap65, Tex14, Rbbp7, Zswim7, Dnah1, Ccdc188, Ccdc62, Mras, Six6os1, Dhx37, Hfm1, Hsp90b1, Spaca1, Ggn, Spef2, Otx2, Ak7, Cntrob, Terb1, Fbn1, Ccin, Wdr19,
Ift74, Cep112, Wt1, Catsper2, Ccdc159, Actl7a, Shoc1, Fgf8, Klb, Dmrt1, Nsmf, Tp63, Rps4x-ps13, Tekt3, Dyrk1a, Dnah12, Nanos1, Tnni3, Foxp3, Catspert, Bnc1, Atrx, Kmt2d, Dnah8, Dnah17,
Plcz1, Zpbp, Lztr1, Dnah2, Tex11, Cfap61, Cftr, Dnhd1, Usp26, Atg4d, Zmynd15, Tubb3, Cfap58, Ank2, Cfap91, Gata4, Nup210l, Ptpn11, Msh6, Spata16, Huwe1, Esx1, Rpl10l, Scarf2, Stk36,
Septin4, Ddx3y, Septin12, Leo1, Catsper1, Acr, Rnf212, Aurkc, Dnali1, Pdha2, Tcf12, Cntrob<hd>, Fsip2, Qrich2, Kcnu1, Ar, Nf1, Fbxo43, Iqcn, Ssx1, Tex15, Brca2, M1ap, Lrrc23, Xrcc2,
Pmfbp1, Dnah7, Cfap57, Spata22, Sun5, Nr5a1, Spag17, Cfap251, Taf4b, Sycp3, Sos1, Armc12, Terb2, Tsga10, Fancm, Cylc1, Dzip1, Chd7, Cfap47, Mei1, Ccdc146, Cfap43, Dcaf12l1, Usp9y, Lmna,
Dpy19l2, Ttc21a, Msh5, Ttc29, Prok2, Ppp2r3c, Dnah10, Spocd1, Akap3, Pnldc1, Cfap69, Ak9, Cep19, Rec8, Fkbp6, Meiob, Rad21l1, Syce1, Mcmdc2, Catip, Axdnd1, Dnah3, Cfap206, Kcnq1, Slc26a8,
Spink2, Dmc1, Trim71, Kash5, Cfap44, Top6bl, Actl9, Srsf6, Brdt, Asz1, Stk33, Drc1, Map2k1, Tdrd9, Armc2, Cfap54, Kdm5d, Msh4, Rad51ap2, Sohlh1, Spo11, Stag3, Ct55, Cfap70, Tdrd12,
Sycp2, Mybpc3, Ros1, Klhl10, Mov10l1
